HSPB8
Homo sapiens, miEAA, NPInter mature

microRNAs (84):
hsa-miR-1-3p, hsa-miR-106a-3p, hsa-miR-1185-5p, hsa-miR-1205, hsa-miR-1208, hsa-miR-1226-3p, hsa-miR-124-3p, hsa-miR-1257, hsa-miR-1260a, hsa-miR-1260b, hsa-miR-1262, hsa-miR-1285-3p, hsa-miR-129-2-3p, hsa-miR-130a-3p, hsa-miR-130b-3p, hsa-miR-1321, hsa-miR-1323, hsa-miR-1910-5p, hsa-miR-192-3p, hsa-miR-196a-3p, hsa-miR-19a-3p, hsa-miR-19b-1-5p, hsa-miR-19b-2-5p, hsa-miR-203a-3p, hsa-miR-204-5p,
hsa-miR-205-3p, hsa-miR-2052, hsa-miR-206, hsa-miR-211-5p, hsa-miR-2114-3p, hsa-miR-218-1-3p, hsa-miR-219a-2-3p, hsa-miR-2276-3p, hsa-miR-2355-5p, hsa-miR-28-3p, hsa-miR-298, hsa-miR-299-3p, hsa-miR-30c-1-3p, hsa-miR-30c-2-3p, hsa-miR-3115, hsa-miR-3125, hsa-miR-3126-3p, hsa-miR-3133, hsa-miR-3134, hsa-miR-3143, hsa-miR-3162-5p, hsa-miR-3176, hsa-miR-3192-5p, hsa-miR-330-3p, hsa-miR-335-3p,
hsa-miR-425-3p, hsa-miR-4260, hsa-miR-4304, hsa-miR-450b-3p, hsa-miR-452-3p, hsa-miR-466, hsa-miR-505-3p, hsa-miR-506-3p, hsa-miR-539-5p, hsa-miR-548a-5p, hsa-miR-548b-3p, hsa-miR-548c-3p, hsa-miR-548d-3p, hsa-miR-548h-5p, hsa-miR-548i, hsa-miR-548j-5p, hsa-miR-548m, hsa-miR-548n, hsa-miR-548o-3p, hsa-miR-548p, hsa-miR-548w, hsa-miR-548x-3p, hsa-miR-557, hsa-miR-559, hsa-miR-612,
hsa-miR-613, hsa-miR-625-3p, hsa-miR-628-3p, hsa-miR-659-3p, hsa-miR-711, hsa-miR-885-3p, hsa-miR-888-3p, hsa-miR-891b, hsa-miR-92a-1-5p
